Disease: retinitis pigmentosa 87
Species: Homo sapiens
Database: Rat Genome Database disease ontology annotations
Description: A retinitis pigmentosa characterized by slowly progressive visual disturbance and extensive choroid/retinal atrophy that has material basis in heterozygous mutation in the RPE65 gene on chromosome 1p31.3.
Identifier: DOID:0112144
Synonyms: retinitis pigmentosa 87 with choroidal involvement; RP87
Parent terms: is a autosomal dominant disease; is a retinitis pigmentosa
Evidence codes: IAGP association of genotype and phenotype

Genes annotated directly (1):
- RPE65 (retinoid isomerohydrolase RPE65): IAGP from OMIM; IAGP from ClinVar PMID:14962443; IAGP from ClinVar PMID:18539930; 1 more
